arachidonate 12(S)-lipoxygenase activity (GO:0004052)
Homo sapiens, miEAA, GO Annotations indirect mature

microRNAs (29):
hsa-miR-1293, hsa-miR-139-3p, hsa-miR-1827, hsa-miR-185-5p, hsa-miR-195-5p, hsa-miR-203a-3p, hsa-miR-219b-3p, hsa-miR-302f, hsa-miR-363-5p, hsa-miR-4432, hsa-miR-4483, hsa-miR-451b, hsa-miR-4696, hsa-miR-4722-5p, hsa-miR-4768-3p, hsa-miR-6501-3p, hsa-miR-6512-3p, hsa-miR-665, hsa-miR-6720-5p, hsa-miR-6742-3p, hsa-miR-6745, hsa-miR-6756-5p, hsa-miR-6766-5p, hsa-miR-6776-5p, hsa-miR-6808-5p,
hsa-miR-6840-3p, hsa-miR-6849-3p, hsa-miR-6893-5p, hsa-miR-940
